GlyGen Glycosylated Proteins 2022
Organism: Homo sapiens
Source: Enrichr
Each entry lists proteins carrying a glycan.

G56903ZB: ITIH4, APMAP, CSN1S1, KLK3, KLKB1, CD40LG
G60890ZT: MUC1, SPN, SELPLG, PTPRC, GP1BA, CGB3, MMP9, CGA
G54600FO: PTPRZ1, LAMP1, COL12A1, PPP6R3, COL6A2, KLK3, SERPINA6
G03127AL: APMAP, PIGR, CSN1S1, KLK3, LTF, JCHAIN
G09528DL: KCNU1, NCKAP5, PDIA2, LAMP1, GNS, KLK3
G13728QT: PIGR, PLAT, CD59, LYVE1, PTGDS
G57581QG: EPO, LUM, ORM1, THPO, SLC3A2, UMOD, EGFR
G52934AK: PTPRC, VWF, AFP, CGB3, CGA, JCHAIN
G39213VZ: PSAP, IFNG, AFP, CD59, CD40LG
G12398HZ: ITGB1, TF, PSAP, ITGA5, VWF, PLAT, CGB3, CGA
G69411IG: TF, PSAP, VWF, CGB3, CGA
G71838YU: MUC2, PSAP, PIGR, PRG4, SPP1, LDLR
G39064KU: PIGR, HP, UMOD, PTGDS, GLDN
G35029YA: ITIH4, PLXNC1, COL14A1, TNXB, COL15A1, C8B
G75727PF: F8, IFNG, SIGLEC5, CD59, SIGLEC8, SIGLEC7
G75850OP: APCS, FGB, FGG, F10, F2, FGA, VTN
G76329HL: LMAN2, SERPINA1, PIGR, SLC12A2, APOH, UMOD, HPX, KNG1
G39943KJ: ITIH4, SIGLEC5, SIGLEC8, SIGLEC7, IL2
G76915KR: ATRN, SCARB2, LAMP2, GNS, UMOD, TXNDC15, ATP1B1, KNG1
G96881BQ: F7, F9, THBS1, PLAU, PLAT
G80475RE: ATRN, CDH5, MMRN1, GLMP, SEMG2, ACP3, SLC26A7
G12579WK: TF, AZGP1, HPX, SERPINA5, PTGDS
G44211QA: LUM, LAMP1, BGN, CLU, FMOD, APOD, JCHAIN
G49739MP: ATRN, LUM, TIGD6, LAMP1, C4BPA, UMOD, SCG3, APOD
G85228QD: MUC2, PIGR, UMOD, KLK3, LTF, PAEP, PTGDS
G54992WG: ALCAM, PTPRZ1, MMRN1, HJURP, F13B
G68668TB: TF, IFNG, UMOD, PLAT, EGFR
G78644BR: ORM2, ORM1, CFH, HP, CLU, LRG1, HPX, KNG1
G67506FN: ORM2, EPO, LUM, ORM1, PIGR, CSN1S1
G94435QH: MUC1, MUC2, GYPA, MUC5B, MUC5AC, MUC4, MUC7
G91413ZX: ITGB1, F8, EPO, ITGA5, FSHB, NAGA, UMOD, PLAT
G62595EF: LAMP2, LAMP1, LRP1, COL12A1, FN1, FMOD, JCHAIN
G93860XO: PROC, SERPINA3, ITIH4, PON1, F11, HP, PLAT, VTN
G83951ZY: LUM, LHB, FN1, GOLM1, BPNT2, KLK3, CGA, CD24
G44444MB: MMP1, THPO, SELL, NAGA, PLAT, LTF
G40664HB: LAMP1, COL12A1, SCGB2A2, COL6A2, FN1, BGN
G56610MH: LAMP2, LAMP1, NCAN, ASPH, VTN
G46748BU: SPN, IFNA2, GP1BA, CGB3, MMP9, ZP3, MUC7
